Organism: Saccharomyces cerevisiae S288C
Source: Gene Ontology annotations
Aspect: biological process
Evidence codes: IBA biological aspect of ancestor; IMP mutant phenotype

Genes annotated directly (1):
- YEA4 (Yea4p): involved in, IMP PMID:10788474; IBA

GO term: UDP-N-acetylglucosamine transmembrane transport
The process in which UDP-N-acetylglucosamine is transported across a membrane.
Identifier: GO:1990569
Parent terms: is a pyrimidine nucleotide-sugar transmembrane transport
